# Animal Toxoplasmosis

Organism: Homo sapiens
Source: Rat Genome Database disease ontology annotations
Evidence codes: ISO sequence orthology

Acquired infection of non-human animals by organisms of the genus TOXOPLASMA.

Genes annotated directly (15):
- IDO1 (indoleamine 2,3-dioxygenase 1): ISO PMID:31231617
- HSPD1 (heat shock protein family D (Hsp60) member 1): ISO PMID:8881756
- CCR2 (C-C motif chemokine receptor 2): ISO PMID:19741601
- STING1 (stimulator of interferon response cGAMP interactor 1): severity, ISO PMID:31416833
- IL6 (interleukin 6): ISO PMID:21923716
- MIR146A (microRNA 146a): ameliorates, ISO PMID:24582962
- FOXP3 (forkhead box P3): ISO PMID:21923716
- IL23A (interleukin 23 subunit alpha): ISO PMID:15265921
- IL21 (interleukin 21): ISO PMID:23667536
- CCL5 (C-C motif chemokine ligand 5): ISO PMID:15710456
- LDLR (low density lipoprotein receptor): ISO PMID:18316222
- IL17A (interleukin 17A): ISO PMID:21923716
- NR4A2 (nuclear receptor subfamily 4 group A member 2): ISO PMID:25855987
- IL2RB (interleukin 2 receptor subunit beta): ameliorates, ISO PMID:11286020
- RORC (RAR related orphan receptor C): ISO PMID:21923716

Identifier: DOID:9005106
Synonyms: animal toxoplasmoses
Parent terms: is a Protozoan Infections, Animal; is a toxoplasmosis
